Organism: Homo sapiens
Source: miEAA, miRPathDB GO Biological process mature

microRNAs (1):
- hsa-miR-21-5p

microRNA set: fatty acid elongation saturated fatty acid
